facial prominence ectoderm
Mus musculus, Alliance of Genome Resources curated wild-type expression

Identifier: EMAPA:38184
Parent terms: part of head surface ectoderm; part of facial prominence
Child terms with annotated genes: nasal process ectoderm (48); mandibular process ectoderm (12); maxillary process ectoderm (12)
Aspect: anatomical structure

Genes expressed here (38):
- Aldh1a2 (aldehyde dehydrogenase family 1, subfamily A2): (TS19, RT-PCR) PMID:32253237
- Aldh1a3 (aldehyde dehydrogenase family 1, subfamily A3): (TS19, RT-PCR) PMID:32253237
- Arhgap17 (Rho GTPase activating protein 17): (TS19, RT-PCR) PMID:32253237
- Arhgef10l (Rho guanine nucleotide exchange factor 10-like): (TS19, RT-PCR) PMID:32253237
- Arhgef11 (Rho guanine nucleotide exchange factor 11): (TS19, RT-PCR) PMID:32253237
- Cdh1 (cadherin 1): (TS17, RT-PCR) PMID:23603693
- Csnk1d (casein kinase 1, delta): (TS19, RT-PCR) PMID:32253237
- Ctnnd1 (catenin delta 1): (TS19, RT-PCR) PMID:32253237
- Enah (ENAH actin regulator): (TS19, RT-PCR) PMID:32253237
- Epb41 (erythrocyte membrane protein band 4.1): (TS19, RT-PCR) PMID:32253237
- Fgf8 (fibroblast growth factor 8): (TS17, RNA in situ) PMID:41253813; (TS15, RNA in situ) PMID:41253813; 1 more
- Fgfr2 (fibroblast growth factor receptor 2): (TS19, RT-PCR) PMID:32253237
- Flnb (filamin, beta): (TS19, RT-PCR) PMID:32253237
- Frem2 (Fras1 related extracellular matrix protein 2): (TS19, RNA in situ) PMID:36495293
- Gdf7 (growth differentiation factor 7): (TS17, immunohistochemistry) PMID:36685938
- Gpr137 (G protein-coupled receptor 137): (TS19, RT-PCR) PMID:32253237
- Inpp4a (inositol polyphosphate-4-phosphatase, type I): (TS19, RT-PCR) PMID:32253237
- Krt5 (keratin 5): (TS17, RNA in situ) PMID:36685938; (TS19, RNA in situ) PMID:36685938
- Lef1 (lymphoid enhancer binding factor 1): (TS19, RT-PCR) PMID:32253237
- Lsm14b (LSM family member 14B): (TS19, RT-PCR) PMID:32253237
- Macf1 (microtubule-actin crosslinking factor 1): (TS19, RT-PCR) PMID:32253237
- Magi1 (membrane associated guanylate kinase, WW and PDZ domain containing 1): (TS19, RT-PCR) PMID:32253237
- Mfge8 (milk fat globule EGF and factor V/VIII domain containing): (TS19, RT-PCR) PMID:32253237
- Myo1b (myosin IB): (TS19, RT-PCR) PMID:32253237
- Pkp3 (plakophilin 3): (TS19, western) PMID:36971348
- Plekha1 (pleckstrin homology domain containing A1): (TS19, RT-PCR) PMID:32253237
- Scrib (scribbled planar cell polarity): (TS19, RT-PCR) PMID:32253237
- Scube3 (signal peptide, CUB domain, EGF-like 3): (TS19, knock-in reporter) PMID:20957652; (TS15, knock-in reporter) PMID:20957652; 1 more
- Sfrp2 (secreted frizzled-related protein 2): (TS19, RT-PCR) PMID:32253237
- Shh (sonic hedgehog signaling molecule): (TS19, RT-PCR) PMID:32253237; (TS19, RNA in situ) PMID:32253237
- Sp8 (trans-acting transcription factor 8): (TS17, immunohistochemistry) PMID:23872235
- Tulp3 (TUB like protein 3): (TS19, western) PMID:36971348
- Usp4 (ubiquitin specific peptidase 4): (TS19, RT-PCR) PMID:32253237
- Vcl (vinculin): (TS19, western) PMID:36971348
- Wnt3a (WNT family member 3A): (TS19, RT-PCR) PMID:32253237
- Wnt4 (WNT family member 4): (TS19, RT-PCR) PMID:32253237
- Wnt7b (WNT family member 7B): (TS19, RT-PCR) PMID:32253237
- Wnt9b (WNT family member 9B): (TS19, RT-PCR) PMID:32253237; (TS19, RNA in situ) PMID:32253237

Further genes annotated to more specific terms (51):
Fras1, Lmo4, Cxcr4, Wnt5a, Vax1, Fgf18, Erbb4, Mir214, Pbx3, Slain2, Irf6, Frem1, Cyp26a1, Ctnnal1, Phactr4, Fgf9, Flrt2, Axin2, Fgf10, Evi5, Bmp4, Trim29, Sorbs1, Gata3, Slk,
Scarb1, Flrt3, Mid1, Jag2, Plod2, Fgf3, Mid2, Fgf17, Rbp1, Mpzl2, Htr2b, Lrrfip2, Sostdc1, Foxe1, Eya2, Ocrl, Dlx5, Htr2a, Pitx2, Mki67, Hes1, Slc2a4, Esrp2, Map2, Numa1,
Esrp1
